# Lymphoid Cell Undefined Mouse

Organism: Mus musculus
Source: Enrichr library CellMarker 2024
Set type: marker genes of a cell type
Resource: http://bio-bigdata.hrbmu.edu.cn/CellMarker/

Genes (13):
Itgae, Il12rb1, Il7r, Ifngr1, Flt3, Zbtb16, Kit, Mme, Klrd1, Fcgr4, Il2rb, Ptprc, Thy1
